Organism: Homo sapiens
Source: Enrichr library Rummagene signatures
Set type: gene sets mined from supplementary tables of open-access papers
Resource: https://rummagene.com/

Labelled down (863):
AADAT, ACP1, ACTL6B, ACVR2A, ACVR2B, ACYP1, ADCY1, ADD2, ADGRA3, ADGRL1, ADNP, ADSL, AFDN, AGPAT5, AGTPBP1, AKR1E2, AMER3, AMH, ANAPC7, ANKRD13B, ANKRD46, ANLN, AP3B2, APBA2, ARHGAP33,
ARID2, ARID3B, ARL6IP6, ARMCX5-GPRASP2, ASB3, ASPHD1, ASPM, ASXL3, ATAD2, ATAT1, ATCAY, ATG4D, AURKA, AURKB, AUTS2, BASP1, BCL11A, BCL7A, BCOR, BEND3, BEND5, BIRC5, BLM, BMPR1B, BPTF,
BRCA1, BRD8, BRICD5, BRIP1, BUB1, BUB1B, BZW2, C1QTNF4, C2CD5, CACFD1, CACNA1B, CACNG4, CADM1, CAMK2G, CAMSAP1, CASP3, CAVIN4, CBX1, CBX2, CCDC112, CCDC136, CCDC138, CCDC14, CCDC15, CCDC167,
CCDC183, CCDC28B, CCDC40, CCDC77, CCDC88A, CCNA2, CCNB1, CCNB2, CCND1, CCNE2, CCNF, CCNJ, CCT2, CCT3, CCT6A, CD24, CDC20, CDC25A, CDC25C, CDC45, CDC6, CDC7, CDCA2, CDCA3, CDCA5,
CDCA7, CDCA8, CDH24, CDIN1, CDK19, CDK5R1, CDK6, CELF3, CENPA, CENPE, CENPF, CENPH, CENPK, CENPL, CENPM, CENPO, CENPU, CENPV, CENPW, CEP41, CEP55, CEP72, CEP76, CEP78, CEP95,
CERK, CHAF1B, CHEK1, CHGA, CHGB, CHST1, CHTF18, CIB2, CIP2A, CKAP2, CKAP2L, CKB, CKS1B, CKS2, CLGN, CLHC1, CNOT6, CNOT7, COCH, COIL, CPAP, CPSF6, CPT1C, CRACD, CREB3L4,
CRMP1, CRNKL1, CSE1L, CSNK1E, CSTF3, CTPS1, CUL3, CXADR, CXXC4, DBF4, DBH, DBN1, DCAF7, DCLK2, DCLK3, DCUN1D2, DCX, DDIAS, DDX19B, DDX49, DDX52, DDX56, DENND5B, DEPDC1, DEPDC1B,
DGCR8, DHFR, DHFR2, DHPS, DHX40, DHX57, DIAPH3, DLG5, DLGAP5, DNA2, DNAJC9, DND1, DNMT3A, DNMT3B, DOK4, DPF1, DPYSL4, DPYSL5, DSCC1, DSN1, DTD1, DTL, DTYMK, DUS4L, DUSP12,
DUSP8, DUT, DYNLT1, E2F1, E2F2, E2F7, EBF4, ECSIT, EEF1A2, EFNA3, EID3, EIF3L, EIF4EBP1, ELAVL2, ELAVL3, ELAVL4, EME1, EML5, ENAH, ENOX1, EPB41, EPB41L5, EPC2, ESPL1, EXO1,
EXO5, EXOSC8, EYA1, EZH2, FAAP100, FAM117B, FAM161A, FAM163A, FAM184A, FAM216A, FAM221A, FANCD2, FANCE, FANCF, FANCI, FANCL, FARP1, FAT3, FAXC, FBXL20, FBXO11, FBXO41, FBXO43, FBXO5, FBXW8,
FEN1, FIGNL1, FLVCR1, FNBP1L, FNDC5, FOXK2, FOXM1, FSCN1, FSD1, FUBP1, FUT9, FYN, GABPB1, GABRB3, GAREM2, GATA2, GATA3, GDAP1L1, GDPD1, GEN1, GINS1, GINS2, GKAP1, GLCCI1, GMNN,
GNE, GPC2, GPR137C, GPR173, GPR75-ASB3, GPR85, GPRASP2, GPRIN1, GREB1, GRIA2, GRK3, GSE1, GTF2IRD1, GTSE1, H2AC25, H2AZ1, H4C1, H4C11, H4C12, H4C13, H4C14, H4C15, H4C16, H4C2, H4C3,
H4C4, H4C5, H4C6, H4C8, H4C9, HAND1, HAND2, HAUS1, HCN3, HDAC2, HDHD5, HECTD4, HELLS, HEXD, HFM1, HIC2, HIP1R, HJURP, HLTF, HMGA1, HMGB2, HMGB3, HMGN1, HMMR, HMX1,
HNRNPA0, HOOK1, HOXD3, HUNK, ICA1, IDH2, IGF2BP1, IGF2BP3, IGFBPL1, IGSF3, IL7, ILF2, INSM1, INSM2, IPO5, IPO9, ISL1, JPH4, JPT1, KCNB1, KCNK3, KCNQ2, KCNQ5, KDM5B, KIAA0408,
KIAA1549, KIAA1549L, KIAA1958, KIDINS220, KIF11, KIF14, KIF15, KIF18A, KIF18B, KIF20A, KIF22, KIF23, KIF26A, KIF2C, KIF4A, KIF4B, KIF5C, KIFC1, KLC4, KLF7, KLHDC4, KLHL23, KLHL8, KNL1, KNSTRN,
KNTC1, KRABD5, LBR, LCOR, LCORL, LDAH, LHFPL4, LIG1, LIN28B, LIN9, LINGO2, LMNB1, LMO1, LPAR2, LRATD1, LRCH2, LRPPRC, LRRC49, LRRC61, LRRN3, LRRTM2, LSM5, LUC7L3, MAB21L1, MAB21L2,
MACO1, MACROH2A2, MAD2L1, MAML3, MAOA, MAP6, MAPK6, MAPK8, MARCHF11, MARCHF4, MARCKSL1, MASTL, MATCAP2, MBTD1, MCM10, MCM2, MCM4, MCM6, MCM7, MCM8, MED13, MED30, MEIS1, MEIS3, MEIS3P1,
MEIS3P2, MELK, MEX3A, MEX3B, MKI67, MND1, MPHOSPH9, MPLKIP, MPP3, MPPED2, MREG, MSANTD3-TMEFF1, MSH2, MSH6, MTA1, MTF2, MTG1, MTMR4, MTRFR, MXD3, MYBL2, MYL6B, MYO19, MYO1B, MYT1,
MZT2A, MZT2B, N4BP2, NAA16, NAALAD2, NALF1, NASP, NBEA, NCAPD3, NCAPG, NCAPG2, NCAPH, NEK2, NELL2, NETO2, NEXMIF, NIPSNAP1, NKAIN1, NKIRAS2, NLN, NOL11, NOL4, NOL4L, NOP56, NOP58,
NOS1AP, NREP, NRSN1, NSD2, NSD3, NSUN6, NT5C3A, NT5C3B, NUDT10, NUDT11, NUF2, NUP107, NUP153, NUP35, NUP58, NUP85, NUP88, NUSAP1, NVL, NXPH1, NYAP2, OIP5, OLA1, ONECUT2, ORC4,
ORC6, PAFAH1B3, PAICS, PAIP1, PAK5, PARD6G, PARP6, PARPBP, PASK, PBK, PBX3, PCDHA9, PCLAF, PCLO, PCNA, PDCD2L, PDSS1, PEX1, PGAP1, PHACTR3, PHB2, PHC1, PHF14, PHF21B, PHF6,
PHIP, PHOX2A, PHOX2B, PHYHIPL, PIERCE2, PIMREG, PKIA, PKMYT1, PKNOX1, PLAC8L1, PLCXD1, PLEKHA6, PLEKHM3, PLK4, PM20D2, PODXL2, POLE, POLE2, POLG2, POLR1B, POLR2B, POLR3A, POU2F1, PPAT, PPFIA3,
PPHLN1, PPM1D, PPM1E, PPM1G, PPP1R14B, PPP2R5E, PRC1, PRCD, PRDX2, PRIM1, PRKRA, PROX1, PRPSAP2, PRR11, PRR3, PRRT2, PSD2, PSIP1, PTOV1, PUM2, PURG, PWWP2A, PXMP2, PYCR1, R3HDM1,
RAB33A, RAB39B, RACGAP1, RAD51, RAD51AP1, RAE1, RALGDS, RASL11B, RAVER2, RBM10, RBM15, RBM4B, RBMX, REV3L, RFC3, RFC4, RFC5, RGS17, RHNO1, RIMBP2, RIMS2, RIMS3, RIMS4, RIPPLY2, RMI1,
RMI2, RNASEH2A, RNF144A, RNF150, RNF182, RNFT2, RP9, RPAIN, RPL37, RPL7L1, RPS15A, RPS28, RPS6KL1, RRM1, RRM2, RSBN1, RSPRY1, RTKN2, RTN1, SAC3D1, SACK1D, SAPCD2, SARM1, SASS6, SBK1,
SCLT1, SCML4, SCN2A, SCN3A, SCN3B, SEPHS1, SERTAD4, SESTD1, SETBP1, SETDB1, SFXN1, SGF29, SGO2, SH2B2, SHC2, SHD, SHF, SINHCAF, SKA3, SKIDA1, SLAIN1, SLC10A4, SLC16A9, SLC1A2, SLC29A4,
SLC38A1, SLC4A8, SLC60A2, SLC6A2, SMARCA4, SMARCAD1, SMARCB1, SMC2, SMN1, SMN2, SMPD3, SMYD2, SNAP25, SNAP91, SNRPE, SOBP, SOCS7, SORBS2, SOX11, SOX12, SOX4, SP4, SPAG5, SPAST, SPATS2,
SPC24, SPC25, SPDL1, SPEG, SPIN4, SPIRE2, SRGAP3, SRPK1, SRRM4, SRSF1, SRSF10, SRSF12, SS18L1, ST7, ST8SIA1, ST8SIA2, STAC, STIL, STMN1, STMN4, STMP1, STOX2, STRBP, SUMO2, SUV39H2,
SUZ12, SVOP, TACC2, TACC3, TAF11, TAF5, TARBP2, TBC1D30, TDG, TET1, TFAP2B, TG, THAP2, THOC5, TIA1, TIMELESS, TK1, TLCD3B, TLE4, TLK2, TMEFF1, TMEM132A, TMEM132C, TMEM169, TMEM181,
TMEM198, TMEM237, TMEM97, TMOD1, TNPO1, TOP2A, TOP2B, TOP3A, TOPBP1, TOX3, TPTEP2-CSNK1E, TPX2, TRAF4, TRIM24, TRIM28, TRIM33, TRIM46, TRIM59, TRIP13, TRO, TROAP, TSEN54, TTC8, TTC9B, TTI1,
TTK, TUB, TUBB, TUBB2B, TUG1, TYMS, UBA2, UBE2C, UBE2T, UBE3A, UCHL1, UHRF1, UIMC1, UNC5A, UNC79, UNC80, UNG, UNK, USP22, USP3, USP37, USP42, USP49, VANGL2, VARS2,
VASH2, VEZF1, VPS37D, VSTM2A, VSTM2L, WASF1, WDCP, WDHD1, WDR17, WDR18, WDR27, WRAP53, XPNPEP3, XPO1, XRCC2, XRCC5, XXYLT1, YAE1, YBEY, YJEFN3, YPEL1, ZBED4, ZBTB34, ZBTB35, ZBTB5,
ZC3H7B, ZCCHC12, ZCCHC14, ZCCHC18, ZDHHC11, ZDHHC11B, ZFHX3, ZFP30, ZFP37, ZKSCAN2, ZKSCAN7, ZMYND19, ZNF117, ZNF248, ZNF250, ZNF260, ZNF281, ZNF286A, ZNF286B, ZNF292, ZNF3, ZNF346, ZNF354C, ZNF367, ZNF420,
ZNF445, ZNF473, ZNF48, ZNF486, ZNF490, ZNF506, ZNF551, ZNF595, ZNF605, ZNF606, ZNF608, ZNF664, ZNF679, ZNF708, ZNF709, ZNF711, ZNF716, ZNF718, ZNF722, ZNF726, ZNF728, ZNF732, ZNF735, ZNF770, ZNF804A,
ZNF821, ZNF827, ZNF852, ZNF880, ZNF90, ZNRF1, ZSCAN12, ZSCAN2, ZSCAN25, ZSWIM5, ZUP1, ZWILCH, ZWINT

Set: PMC3766266-1476-4598-12-70-S2.xlsx-Versteeg NB-GN down-Gene ID
Study: PMC3766266
